G-protein coupled receptor binding (GO:0001664)
Caenorhabditis elegans, WormEnrichr library Coexpression Predicted GO Molecular Function 2018

Set type: genes predicted for the term from their co-expression with genes already linked to it

Genes (200):
aat-5, abts-3, acr-12, acr-19, acr-2, aex-3, aex-6, amt-2, amt-3, arrd-17, avr-14, C01C4.3, cal-2, cal-4, camt-1, capa-1, cat-1, ccb-1, cdk-14, cdkl-1, cest-19, cfi-1, cha-1, che-7, cho-1,
cka-2, ckk-1, ckr-2, clip-1, cmk-1, cpna-4, cpna-5, daf-37, daf-38, dgk-1, dop-1, dop-2, dop-3, dop-5, dop-6, dyn-1, eat-4, egl-2, egl-21, egl-36, egl-47, exp-2, F10E7.9, F21D12.3, F43C9.2,
flp-1, flp-11, flp-13, flp-18, flp-21, flp-22, flp-7, flp-9, gar-1, gar-2, gar-3, gbb-1, gbb-2, glc-3, glc-4, glr-1, glr-3, glr-5, gnrr-4, gpa-14, gpa-2, gpa-3, gpa-7, gpc-1, gpcp-1,
H10E21.5, hif-1, ida-1, inx-1, irk-1, jnk-1, kcnl-1, kcnl-2, kcnl-3, kcnl-4, kin-29, klu-1, klu-2, kvs-1, kvs-2, kvs-3, lgc-30, lgc-38, lgc-39, lgc-4, lgc-41, lgc-46, lgc-50, lgc-55, lgc-56,
lgc-57, lgc-58, lin-14, lron-14, M03C11.1, mapk-15, marc-5, mec-1, mec-17, mec-2, mec-4, mec-7, mgl-3, mod-1, mps-1, nac-3, ncx-4, nhr-6, npr-1, npr-16, npr-18, npr-27, npr-3, odr-10, odr-3,
pag-3, pcdr-1, pde-1, pde-4, pdfr-1, pef-1, pitp-1, plc-1, ptl-1, ptp-3, rab-3, rab-37, rgs-1, sad-1, sbt-1, scd-2, seb-3, sem-4, ser-2, ser-4, ser-7, shk-1, shl-1, shw-1, slo-1,
slo-2, snt-1, snt-3, snt-4, snt-7, sta-1, stn-1, sulp-1, syd-1, tag-180, tax-6, tba-5, tbc-16, tbc-18, tbc-8, tig-2, tmc-1, tom-1, tpa-1, trk-1, trp-1, trp-2, twk-17, twk-29, twk-43,
twk-7, twnk-1, tyra-2, tyra-3, ubc-17, ubc-21, unc-10, unc-103, unc-104, unc-13, unc-14, unc-18, unc-2, unc-25, unc-36, unc-43, unc-47, unc-58, unc-7, unc-73, unc-77, unc-80, unc-86, unc-9, Y42A5A.1
